Phenotype: abnormal mandibular nerve innervation pattern
Species: Mus musculus
Database: Mouse Genome Informatics, Mammalian Phenotype annotations of single-gene genotypes
Description: any changes in the placement, morphology or number of mandibular nerve fibers providing motor and sensory nerve supply from the auricle, the external acoustic meatus, tympanic membrane, temporal region, the cheek, the skin overlying the mandible, the anterior portion of the tongue, the floor of the mouth, lower teeth and gingiva and transmits motor information from the muscles of mastication, the mylohyoid muscle and digastric muscle and the muscles tensor tympani and tensor veli palatini
Identifier: MP:0014119
Parent terms: is a abnormal mandibular nerve morphology

Genes whose perturbation gives this phenotype (1):
- Nrg1 (neuregulin 1): Nrg1<tm1Cbm>/Nrg1<tm1Cbm> PMID:7477375; Nrg1<tm2Cbm>/Nrg1<tm2Cbm> PMID:7477375
